Compound: ketobemidone
Species: Homo sapiens
Database: DrugCentral

Targets (4):
- GRIN3A (glutamate ionotropic receptor NMDA type subunit 3A): pKi 4.585; ion channel
- OPRD1 (opioid receptor delta 1): pKi 6.845; gpcr
- OPRK1 (opioid receptor kappa 1): pKi 6.223; gpcr
- OPRM1 (opioid receptor mu 1): pEC50 9; gpcr
